positive regulation of ER to Golgi vesicle-mediated transport
Homo sapiens, Gene Ontology annotations

Any process that activates or increases the frequency, rate or extent of ER to Golgi vesicle-mediated transport.

Identifier: GO:1902953
Synonyms: positive regulation of endoplasmic reticulum to Golgi transport; positive regulation of endoplasmic reticulum to Golgi vesicle-mediated transport; positive regulation of ER to Golgi transport; positive regulation of rough endoplasmic reticulum to cis-Golgi transport; positive regulation of rough endoplasmic reticulum to cis-Golgi vesicle-mediated transport; positive regulation of rough ER to cis-Golgi transport
Parent terms: is a positive regulation of intracellular transport; is a regulation of ER to Golgi vesicle-mediated transport
Regulates: positively regulates endoplasmic reticulum to Golgi vesicle-mediated transport
Aspect: biological process
Evidence codes: IMP mutant phenotype; ISS sequence or structural similarity; NAS non-traceable author statement

Genes annotated directly (13):
- STX18 (syntaxin 18): involved in, IMP PMID:10788491; IMP PMID:19401338
- SAR1A (secretion associated Ras related GTPase 1A): involved in, NAS PMID:36594468
- SEC24A (SEC24 homolog A, COPII component): involved in, NAS PMID:36594468
- TBC1D20 (TBC1 domain family member 20): involved in, IMP PMID:17684057
- SORL1 (sortilin related receptor 1): involved in, IMP PMID:17855360
- SEC31A (SEC31 homolog A, COPII component): involved in, NAS PMID:36594468
- SEC24C (SEC24 homolog C, COPII component): involved in, NAS PMID:36594468
- SEC24B (SEC24 homolog B, COPII component): involved in, NAS PMID:36594468
- SEC13 (SEC13 homolog, nuclear pore and COPII component): involved in, NAS PMID:36594468
- SEC31B (SEC31 homolog B, COPII component): involved in, NAS PMID:36594468
- SAR1B (secretion associated Ras related GTPase 1B): involved in, NAS PMID:36594468
- SEC24D (SEC24 homolog D, COPII component): involved in, NAS PMID:36594468
- PGAP1 (post-GPI attachment to proteins inositol deacylase 1): involved in, ISS

Complexes and other annotated entities (1):
- COPII vesicle coat complex: involved in, NAS PMID:36594468
